microRNA set: cell communication by electrical coupling (GO:0010644)
Species: Gallus gallus
Database: miEAA, GO Annotations indirect mature

microRNAs (2):
gga-miR-23b-5p, gga-miR-199-5p
